Organism: Homo sapiens
Source: Enrichr library DisGeNET
Set type: genes associated with a disease
Resource: https://www.disgenet.org

Genes (13):
AMHR2 AR FKBP4 GART IGF2 IGFBP2 IGFBP3 IGFBP5 IS1 LYVE1 PAICS TGM2 TP63

Set: Testicular Feminization
